glomerular visceral epithelial cell differentiation (GO:0072112)
Danio rerio, FishEnrichr library GO Biological Process 2018

Set type: genes annotated to a Gene Ontology biological process

Genes (29):
- slc43a1a (solute carrier family 43 member 1a)
- lmx1bb (LIM homeobox transcription factor 1, beta b)
- prkceb (protein kinase C, epsilon b)
- wt1a (WT1 transcription factor a)
- LOC100332369
- rbpjb (recombination signal binding protein for immunoglobulin kappa J region b)
- coq8b (coenzyme Q8B)
- rbpja (recombination signal binding protein for immunoglobulin kappa J region a)
- shroom3 (shroom family member 3)
- osr1 (odd-skipped related transcription factor 1)
- kmo (kynurenine 3-monooxygenase)
- glcci1a (glucocorticoid induced 1a)
- anln (anillin, actin binding protein)
- inf2 (inverted formin 2)
- aldh1a2 (aldehyde dehydrogenase 1 family, member A2)
- nostrin (nitric oxide synthase trafficking)
- kirrel2 (kirre like nephrin family adhesion molecule 2)
- dnm2b (dynamin 2b)
- foxc1a (forkhead box C1a)
- kirrel1b (kirre like nephrin family adhesion molecule 1b)
- wt1b (WT1 transcription factor b)
- mpped2 (metallophosphoesterase domain containing 2b)
- ccnc (cyclin C)
- crb2b (crumbs cell polarity complex component 2b)
- myh9a (myosin, heavy chain 9a, non-muscle)
- thsd7aa (thrombospondin, type I, domain containing 7Aa)
- apol1 (apolipoprotein L1)
- kank2 (KN motif and ankyrin repeat domains 2)
- iqgap2 (IQ motif containing GTPase activating protein 2)
